Organism: Homo sapiens
Source: TFLink, small- and large-scale evidence (part 3 of 3)

Targets, continued:
ALG6, OGA, TRAPPC13, MIS18BP1, ACOX1, FBXW2, NOP2, NAGPA, TMEM82, SZRD1, VDAC3, COPE, KXD1, FZD4, FAM24B, DHX16, IKBKE, FOXJ3, TRIM35, POLR3A, SH3BP5L, TSPAN9, WDR31, CCDC146, LGI4,
PLAGL2, IDUA, TMED10, GDI2, DAPP1, FYN, ZSCAN32, PCBP2, ZNF81, CNOT9, KCNH8, SHF, ATP6V0A2, ATP23, TRAFD1, LAPTM4A, SUPT4H1, CAP2, KIAA1586, ARL6, ERCC5, ATG14, SMC1A, PCNX3, NHLRC4,
SYVN1, CCDC7, PYGO2, RBM48, PLCXD1, BPTF, PAH, DNTTIP2, COG3, SRSF1, MRPL19, NBPF12, SYNE4, COMMD10, SULT6B1, SRSF6, ZFP30, H2BC9, ZHX1, RP2, LMAN1L, MAPKAP1, YTHDF2, RPL27A, TDP1,
MLEC, NUP85, IGSF8, PSMD2, BMP4, ZZZ3, RGL2, FIGNL1, RNF111, ANKZF1, SLC35F6, PRKD3, TGFA, LRPAP1, PGM3, SPTLC2, ALKBH6, PLCG1, SLC16A6, PTGR2, OARD1, PHB1, EGR1, DMAC2L, SLC35D1,
ZNF180, PPM1A, BRPF1, FNTB, RPH3AL, TTLL12, CENPF, RDH10, EHD4, DNAJB11, EZH2, DDX39B, SLC30A5, LRCH4, ZFP69B, EEF1D, PEDS1, COG4, CERS2, RETREG3, PCBP1, WASF2, UTP25, RPS29, AKR1B10,
APC2, RPE, ZC3HC1, ZNF267, SEM1, MRFAP1L1, ZNF114, TOMM7, LMNB2, MYCBP, ABITRAM, RFC2, CFLAR, POFUT4, CAMKMT, AGA, TTC12, SLC25A40, MCM8, ZNF76, NAA35, SENP7, SPAST, INSR, TMEM105,
AGRN, FANCC, TMEM102, KLHL18, NFYB, ARMC5, RPS23, UVSSA, EEF1B2, PEX11A, CMTR1, ARL14EP, MGAT5B, POLG, VDAC1, POLR1A, TINAGL1, RRP9, ZNF8, FBXO41, MARCHF9, RPS20, SNX1, TBCE, PCGF2,
ZNF227, MFSD11, TTI1, NECAP1, CRELD1, KLF10, TMUB2, MCC, ATMIN, YWHAZ, TRMT11, PFKFB3, SERPINB2, TIMM17B, TRMT10B, RILP, BRD9, GALT, PRPF38B, THAP1, NOL9, ZCRB1, SLC35B1, TKFC, USP31,
ASB3, IL5RA, CHCT1, PSPC1, IK, MAP4K1, MRPS11, PPM1K, GPATCH4, RRAGA, BLTP2, CDC73, MSX1, FLII, FUS, DUSP13B, CUL5, AP2S1, ZBBX, GATAD2A, EPCAM, TECR, KLHL12, DIABLO, MOGAT3,
TCF7L2, HAUS1, TMEM230, SEPHS1, ZDHHC16, SDHB, PPFIBP1, CEP120, NUDC, ACYP2, GRK3, UCN2, FMN1, CAT, NOLC1, KANTR, CHST7, FAM110A, IPO13, CELSR3, TMEM214, ROCK2, PPP1R9B, MAD2L1BP, FKBP15,
VPS36, POLR2I, NSMCE4A, TMEM120A, SSBP2, KMT5A, LZIC, AVL9, NAA20, INF2, TRIM15, ATP5F1B, ANKEF1, MERTK, PSME1, PPP2R3C, PGGT1B, RAD51C, RTCA, ZNF507, NPRL2, ZNF552, ZNF821, TMT1B, TIRAP,
CUL4A, VAV2, MRTO4, SS18, DCAF1, RGS7BP, TMEM98, FOXP1, NR2F1, F5, IFT52, DYRK1B, ZFHX3, ZNF487, ATP6V1E1, SLC25A32, ELF2, ARMC1, SPRY4, POLH, MAN2A2, PPP6C, MED4, EME2, MAGED1,
IARS1, BICRAL, ADPRS, MUC4, EPHB3, UBE2L3, REXO1, C3orf38, SNRPA1, FCHSD2, ESRRA, ZNF747, MRM1, PHAX, EBF4, GLRX2, VPS13C, LYPD5, SNX14, ACTR3B, DNLZ, TMEM198, SETBP1, TFAP4, MRPL24,
FLCN, SLC8A2, URM1, CYB5R1, ZNF2, SLX4IP, YJU2B, SPTSSA, DPH7, GRPEL1, NUBP2, C19orf38, ABLIM3, TNKS, ZKSCAN5, ZNF571, VRTN, PEX11G, DRC2, COXFA4, TFG, TRABD2A, CFAP298-TCP10L, HRAS, THOC2,
IFT88, NOXO1, BORCS5, SP110, ZC3HAV1, ZFAND2A, ZNHIT6, MRPL10, TMEM186, PSMD14, ARL16, ATRAID, CITED1, CLK4, NRGN, FERMT2, ITGB5, ANO10, VSIG10, BRD2, EEF1AKMT1, PRR14L, ASF1A, METTL2A, ECHDC2,
WHRN, RGL1, ZFP36L1, ABHD5, LIM2, SPESP1, NPIPB2, ZDHHC1, ZSCAN16, PHKG2, PPP4R3B, TMEM232, SS18L1, GMPR2, MRPL47, PRAG1, MRPL2, ELAVL1, ZG16B, SH3BP2, KAT8, RUNX2, RANBP3, PSAP, PTCD3,
MMP9, ZFYVE16, PLGRKT, PDF, RNF181, GOSR1, DLG1, ERBB3, MAP2K7, BORCS8, DDX55, SEC24C, BAHCC1, PIPOX, GHDC, ITGAE, NXT1, OVGP1, RNF34, TEX22, ZNF414, EIF2S1, VTI1A, IGHMBP2, FAM117A,
AMPD2, FRMD8, IFT46, PLCH1, COX10, TYW5, NEMP2, CABLES2, SACM1L, POM121C, TTLL1, GUCD1, LSM4, PARD6B, APOBEC1, ZNF567, FBXW8, RWDD4, ITFG2, CLK3, RYR3, ADM2, ZNF585A, CCDC183, TFF3,
TRPM8, GPN1, LCNL1, SEZ6L2, LDAF1, FOSL2, CRNKL1, GSTK1, IDE, PARP9, FUCA2, MSH2, ZNF775, METTL15, HS2ST1, MMUT, RALGAPB, MTHFD2L, PABPC4, DDRGK1, PNRC1, CCNG1, DYNC1I2, CFAP70, UGT2B7,
TLCD1, VRK2, HMGN2, DNAJC25, ANKRD13C, ABHD16A, CYP20A1, ESRP2, TBC1D2, MACO1, SUCO, MAK, ZFAT, ZNF444, REXO5, INSL6, AKAP8, ANXA2, PRICKLE4, SPACA5, ERCC6, ZMYND12, CRIPTO, EEF1E1, RRBP1,
IFNAR1, GPT2, NPHP3, LYSMD1, NDUFB10, SLC39A14, SMAD7, CASP2, DUS3L, CPS1, HYAL1, MYO5C, UBALD1, ZNF324, PLK3, POLD1, WDFY2, TRO, C4orf36, DCBLD2, IDH3A, TTC1, CENPS-CORT, B3GALT4, SRSF3,
NARF, TCF7L1, ACSL3, TMEM245, MED23, INAVA, RHOQ, PDZRN3, TMEM242, ATP5F1D, CLSTN3, CTTNBP2NL, TMEM51, NOAZFP, GPC3, BCCIP, LEF1, THBS4, ARFIP2, HIKESHI, BCDIN3D, PDCD2, NCOR2, CTNNBIP1, SAP30,
PQBP1, ZNF84, ELOC, UBR7, TSPO2, ARAP1, TRMT10C, RPL8, LOXL2, TOMM22, KHNYN, INO80B, MRNIP, ALDH1B1, COPS8, GATAD1, CEP63, TMEM219, FHIP1B, TES, TMEM14C, ZNHIT3, MICAL1, C1orf74, AREG,
HEG1, ZNF366, TMF1, BANF1, EXD2, RIC8B, RSL1D1, PIK3CD, PARP16, KHDC4, MATN3, TAF15, TOE1, C6orf89, LPAR6, PEX2, FBXW5, SETD1B, ATP13A1, REV1, DCTN4, WDR45, GPKOW, WBP1L, TMCO6,
RICTOR, USP34, KANSL1L, RPL30, SPATA17, ACAT1, DAPK3, NUMA1, PRDX2, SLC43A1, DUSP10, TMEM126A, UBR4, SPAG5, SKIDA1, CCDC86, TUFT1, KCMF1, ILKAP, AK9, JRKL, ELOF1, CLTB, NREP, PASK,
PRTG, SLC17A1, EML4, ZNF799, KAT14, TTC14, DUSP3, PCNP, AURKAIP1, NDC80, MICU3, KBTBD6, SAXO4, GTF2IRD2B, ZNF345, NCR3LG1, POMT2, ZNF383, UBR5, PRKCI, BAG3, NKD1, MRPL49, CAMLG, ASNS,
MAEA, DDX56, SSR3, TRIM40, QSER1, RPL36A-HNRNPH2, C8orf76, ZNF572, DYNC1H1, CDC42EP4, TDP2, LMO7, PIK3IP1, GEN1, MCM3AP, POLE, KBTBD7, WNT7B, PSD, HP, PPT2, CRLF3, WARS1, DPH6, MED14,
TERF2, ACTN4, TEX10, ZSWIM9, ATP6V0E2, PRKAB1, HDHD2, C15orf61, ACBD4, ERRFI1, NUP54, C8G, TANC1, ZFYVE21, FAM32A, VASN, PEX13, MPPE1, BIRC7, C12orf56, LAMP2, NSMCE1, ROMO1, UTS2B, SERBP1,
FKBP1B, PAAF1, NEK11, RCAN1, NHLRC3, ZNF24, HYCC2, ZNF182, WDR46, NRDE2, ARPC3, EHD1, AAMDC, TSEN54, LMAN2, PRPF3, LETMD1, TOGARAM1, CSKMT, CCDC71, TGFBR2, ATP5PF, LPP, NUDT17, PIK3CB,
MT-ATP6, SDE2, KCNH1, TEX261, DPCD, CTDP1, PRR3, MMS19, CPB2, CYGB, ZRANB2, MUC2, LPXN, ZNF407, CINP, KPNA1, NR2F2, ZMAT2, RNFT1, CHIC2, COPS3, NCOA1, RFC3, LCOR, FNDC3A,
DVL2, PHLDB3, PJA2, SCOC, SLC39A6, CNP, BCAS3, NR1H2, NAXD, CCDC43, SF3B4, MAU2, KIF18B, TSPAN1, FBXO9, TESMIN, RAD54L, COX7C, PIF1, C1orf52, ZGRF1, BBLN, TFAP2A, CASP10, ZFP69,
TTC8, ABHD11, RXRB, ZNF580, KLHL23, SPDEF, TRIM25, TUT7, HYOU1, SNRNP35, TMEM39A, SOX18, AKAP10, RNF2, RBAK, SMARCC1, RGL3, PDLIM2, MEMO1, VPS26A, ATP5IF1, TTC4, ODF2, GPATCH2, RALGAPA2,
HAAO, HADHA, NDUFS3, BSDC1, DHCR24, OSBPL7, SF3B5, WDR37, DAGLA, RFWD3, CCNT2, FAM234A, ARCN1, CSNK1G3, DNAJB14, CETP, NUP37, MORN2, INTS3, ACADSB, RBM6, EEFSEC, CCNB1IP1, PPP1R12A, ZBTB9,
CRIPAK, MDM2, ATP2A2, IFT80, NMNAT3, CMTM6, TOPBP1, SRSF4, PTPN4, ITSN2, PIGH, GGCT, EIF3I, USF1, C6orf62, DIXDC1, TRIM46, STN1, COL4A2, DHRS2, NMRAL1, IFNGR1, ARID1A, MIOX, PDE4D,
ZNF251, ZNF408, ATXN7L3B, MOCOS, KNTC1, OXR1, TIMP1, CDKN2C, FAM227B, NAGK, PIMREG, ZNF629, PMVK, RPS8, SLF1, FARSA, WIPI1, LCAT, CFAP20, LENG8, CDH1, INKA2, IGF2BP1, TRIM31, CMAS,
POLE4, STAT6, ENTPD7, WT1, MISFA, RBM23, FIRRM, BCL2L2, IER2, UBIAD1, ATG5, HSD17B11, FAM76B, AMBP, RIC8A, ANKRD36, PKIG, TUT1, C5orf34, BDP1, DKC1, TAF8, GPR155, RRP12, TULP4,
APLF, SERP1, CSRNP2, XPC, ZNF335, KCND1, KIN, SNRPG, STAG1, DAZAP1, GPI, TOR4A, MCM9, UBE2E3, GOLGA5, RBBP8, BIVM, WSCD1, ZFAND4, POLR1F, NPDC1, TAMM41, VAMP3, CNPY4, ZFYVE26,
TNS4, RHBDD3, MGST2, RNF41, RPS6KC1, MAP2K2, BPHL, ANAPC16, TIMM29, ADAP1, LGI1, DCAF7, TACC3, DEDD2, MET, RAB5B, TRAPPC11, GARRE1, TMUB1, ZBTB48, RGS5, NRL, PYROXD1, EFEMP2, ATP6V1F,
EIF4EBP3, C2orf15, TP53I11, CCNJ, KLHDC10, CENPK, LAMB2, HASPIN, STAU1, VNN3P, SLC51B, RALY, EFCAB14, OVCA2, DMAP1, TNFAIP8, FAM174C, SULT2A1, FAM216A, SNAP47, RMDN1, HLA-B, SLC16A13, ZNF282, TRIR,
LYRM2, ZDHHC23, UGT2A3, SENP8, NHERF1, CLCN3, SLC4A2, ZNF843, TTC27, H2AC6, MAP2K5, RUSC2, ZC3H12A, PEG10, NOTUM, ICA1, ZSCAN22, DCAF15, YIPF3, C2orf92, NOSIP, TOR1A, FAAP20, ZNF74, HUS1,
ORMDL1, GTF2H2C, ADPGK, MTERF4, MANBAL, TMED3, RWDD2A, SLC22A23, RAB25, SLC30A1, LSAMP, METTL26, EIF3H, PRR13, ISL2, KLF3, ANKRD11, SYNRG, CAPN15, BPGM, C2CD2L, BCKDK, KMT2A, NR2C2, CD2BP2,
DDX54, LPCAT1, CYB561D2, TSNAX-DISC1, NOL10, PXYLP1, XBP1, MRFAP1, CIAO2B, SNAPC5, HAUS3, NOL7, FLVCR1, C19orf48P, HRH1, RRP1, CALCOCO1, ELF5, ZNF367, MRTFA, ORMDL3, MEAK7, CDC14B, IFIT2, C1QTNF2,
C19orf53, BATF2, GTF2H5, BLOC1S4, TSPAN10, EDA, CEP162, PLXNB2, RETREG2, TBC1D4, TRAM2, RAB5A, DNA2, ATRN, RAP1B, COG8, ZNF556, KLHL7, MFSD1, OSBPL10, IFTAP, VPS33A, BRMS1L, MCCC2, MRPL50,
KSR2, RNPEPL1, ATP8B1, TBC1D7, SNX29, B3GAT3, COPB2, CBFA2T2, SGO2, SETD3, CLEC16A, SERF2, RTKN2, ANKMY1, GTF3C6, TBC1D13, MTCH2, LIMS1, SLC18B1, HIP1, LDLR, TRAK2, FBXO16, CDH2, NOA1,
SLC25A4, ZBTB40, ZC3H10, MINDY1, TLDC2, LRIG1, ACY3, ETNK1, GPR108, SLC22A11, YAP1, DARS2, PRR14, EXOSC9, RECQL5, AGFG1, PPIP5K2, LRWD1, PLEKHF2, FAM204A, RPL27, COMMD6, OSCP1, TRIM28, SLC35A2,
ING5, COA5, JDP2, ADAT2, USP1, PARN, PHF1, PPP1R16A, ZFP36, LZTS3, NAA40, TCEANC2, PDE6D, ZNF621, DNAI4, YTHDC1, NEK2, F11R, KDM7A, NFKBID, PGBD3, SEPTIN12, LAMB3, SEPTIN7, MRPL35,
LIG3, RPLP0, ZNF333, WDR48, MEPCE, EARS2, LCMT1, TMEM169, FBXL14, NEDD9, ATF4, PPP2R5C, LOX, PPP2R5B, CENPS, RIOK1, TBC1D10A, EIF3B, ZNF774, ITIH2, RIOX1, DPP9, KRT8, LTO1, GCNT2,
TRNT1, KPNA4, SNRNP27, PHLDA1, AKAP8L, NSD2, ZNF596, SOCS1, ERN1, RITA1, PGAP6, RTRAF, DFFB, LEO1, PPP1R15B, LITAF, SNRNP25, ITGA2, PMF1, ABCB1, HINT3, ING2, WBP11, ARHGAP26, JAK1,
SH2D6, KMT2C, ZNF221, PCM1, DPP3, TZMP1, LATS2, AK5, COL7A1, CTNNB1, PDHA1, HNF1B, VGLL4, ZNF670, DUS2, FRK, TNFRSF10B, HPS5, MED15, BRK1, ZNF768, MGAT1, TAF6, DENR, MESD,
MATCAP1, EFTUD2, F9, TTC6, PLEKHA4, SULF1, ARHGEF1, CYTH2, RAB19, DLX3, CRYL1, RANBP6, SCNN1D, AHNAK, ZNF708, RSPH3, RTN4IP1, RILPL2, ATP1B3, SYS1-DBNDD2, ZNF707, FBXO45, TRAF1, CCND2, XPNPEP1,
IFI27L1, UBXN10, CENPT, PMM2, KCTD11, COIL, MPP2, SMARCAD1, LIPT2, EXTL3, FBXO4, NDUFS1, DHRS1, PLCB4, SETD5, TMBIM1, INPP5F, PITHD1, PSME2, SNX12, TCTA, TTC39C, ZKSCAN2, WSB2, ARPC5L,
ARPIN, SNX33, DMXL1, SDC1, ARRDC3, NPAS3, LAMTOR4, IFRD1, CCDC90B, CCS, FASTKD3, NFAT5, RPL17, NDST2, EHBP1L1, TNPO1, SPATA33, RIDA, QRICH1, UQCRQ, SERINC3, CDC27, PTK2B, HAUS2, SLFN12,
NAT9, NGDN, RPL28, LOC441493, LTBR, TARBP2, CXXC5, RAB24, RGS3, EID3, ARID2, STIL, ZBED8L, PIGA, STOML1, HROB, CHTF8, C19orf47, CCDC30, KCTD6, MAN1A1, UBE2D3, CAMK2D, DPH5, STPG2,
TIMM17A, NSRP1, SLC39A7, USP27X, EP400P1, EIF1AY, NME6, PARP2, TASOR2, RPGRIP1L, CNKSR3, IPO7, TRIM33, CATSPERE, TNFAIP1, TDG, SKA1, DNAAF9, EIF5A2, HARS1, C8orf82, EIF3E, TTF1, ELL3, RPS17,
DIS3, SERPINB1, BCL2L12, SH3D19, FSD1, DQX1, MDH1B, METTL4, PSME3, CNOT8, CYB5A, MVK, STUB1, TAFA3, TRMT61A, APOA2, ARL6IP1, GORAB, ENDOV, RNASE4, DDX19B, C11orf65, ZHX3, NPM2, CHFR,
ZNF148, NSL1, SIRT2, TALDO1, GLUD1, F7, COPB1, GSAP, ARAF, FBXL4, DET1, METTL3, ELOVL6, TUSC2, HIGD1A, GBF1, RCN2, CDC16, PCBP4, DLEU1, PLEKHG6, LEPR, NOP53, SLC22A9, PAXBP1,
STX18, HGSNAT, SIRT1, ACIN1, GPRC5C, BACE1, RIN2, PURG, PHF12, JAG1, LRRC45, NMT1, C8orf44, MRPS21, PPP1R9A, APIP, USP16, IRGQ, MAP1A, PLEKHB1, BACH2, PDCD7, EXOSC3, KDM2B, INTS11,
F8, ACSS2, EVA1A, C5AR2, CSF3, TTC9C, BLOC1S5, TXK, FGL1, PSG1, GIN1, UBXN1, AJAP1, NUCB2, POLR3D, DENND6A, SPG11, HOMER3, PAF1, SNX15, DORIP1, ZC2HC1C, TDRD7, BLVRB, ARL4A,
ZKSCAN7, ELOVL3, NCLN, ZNF609, RNASEK-C17orf49, PDE8A, UBE2N, MDH1, TMEM59, ABI1, OTX1, RLIG1, SAV1, SLC2A8, TIMM8B, NABP2, ZKSCAN1, SLC25A20, ZNF792, R3HCC1L, AASDHPPT, ACTG1, VIM, TEAD4, RIC1,
AP5Z1, ZNF627, FCHSD1, DEPDC7, ATP8A1, WDR20, IWS1, LANCL1, APTX, TMEM60, HP1BP3, EXOC1, C22orf23, ZNF805, PPP2R5D, ZNF350, RABGAP1, NIPA2, WWC2, C6orf120, CCDC32, RSBN1L, ZNF493, ATOSA, BRAT1,
PHACTR2, BCL9, ING4, ZNF616, MSH5, RBCK1, IFT70B, NIT1, PLA2R1, ABHD12, PNPLA1, CYB561A3, HSCB, MLXIPL, ARPIN-AP3S2, HEATR6, HSPG2, PLCD3, TRPM7, KRT23, NUDT22, FANCG, ARHGEF10L, PROCA1, ITPK1,
DNAJC7, CCDC40, SOX6, NBPF1, AMD1, AFTPH, COMMD4, SLC12A9, CREB3L4, TATDN1, MAPRE2, ACAP2, PRLR, SLC44A2, MASP2, EVI2A, CHCHD2, PLPP5, ADIPOQ, ZNF772, PBX1, CCDC47, ZPR1, TCHP, BFSP2,
CUL7, ATF6B, SLC33A1, SCO2, DUSP9, ADO, DHX33, IGSF9, MTF2, TUBAL3, SACK1B, MRPS34, GADD45A, TMT1A, LONP2, CKMT2, MYL6B, EFL1, DDIAS, LY6E, MTSS1, ZCWPW2, ETV6, TTLL4, EHMT1,
TIGD7, EXOSC1, TMIGD2, KLHDC9, PES1, KNSTRN, TBP, DCUN1D4, UBE2V1, MMP13, ZNF18, LPAR5, YY1, RBMXL1, DNAJC5B, GPAA1, TLR9, NTAN1, ZNF189, ZBTB43, ZNF790, OTUB1, RRAS, TRAPPC2, PPIL2,
RORC, TSNARE1, CTSA, LRIG2, TMEM222, LIG1, ATP8B3, CDCA2, TBC1D9, TCP11L1, SACK1G, USPL1, ZBED11, GREB1, SALL1, FDFT1, EYA3, C1QTNF6, PDGFB, METTL27, OAS3, NR3C2, TCEA1, SMARCA1, RAD23A,
MYO7A, H3C1, LMX1B, LRG1, PPRC1, TEDC1, EHBP1, SIAE, CCDC69, BLM, PPIH, GOSR2, SRRT, PRKN, RAB5IF, WDR55, GSE1, G6PC3, MLLT11, SAT2, PIGC, POLR1C, PAN3, ZNRF2, LDHD,
CHPF2, SAP130, NXT2, AKAP1, QPCT, SCML1, GNAS, MRPS10, RNF139, NOP58, HEMK1, FBXL20, DAO, MRPL34, PHF19, PTPN18, TCF7, SCAF11, TTC32, CA12, CHMP1A, DHRSX, AGPS, RNF121, ZNF546,
DENND2D, GEM, WNT10A, XYLB, TSR1, TXNDC15, CHRNA2, TMEM106A, PDGFRB, SPSB3, MCRIP1, HNRNPC, RNF44, ZC3H11A, NT5C3A, EXOC7, HERC5, LCORL, SYNGAP1, GLRX, GAPDH, TADA1, CRY2, USP47, POLR2A,
CUL3, DNAJB4, RECQL, URI1, SUV39H2, SGSM2, PEX12, RPL10A, FUBP1, MAPK9, EXOC8, FNDC3B, TMEM182, DUSP7, GPR180, MCMBP, NDUFAF7, GTF2E1, EMC1, SLC50A1, LRP5, RARS1, ZNF197, ZNF442, ALG13,
FAHD2A, TTC7B, FANCA, TMEM231, SYTL1, BCS1L, PHLDA3, ZMAT3, TLE1, ZNF550, GLCE, PSMB6, USP33, USP53, THYN1, SESN1, TEP1, APEH, COX4I1, KIAA0825, NCBP2AS2, ANGPTL4, ARHGEF39, AIFM2, PER1,
CHMP5, RIPOR1, VIPAS39, ETS2, SERPINA12, URGCP, AKIRIN2, FGGY, CLDN12, TNS2, CTPS2, IL4, CCDC102B, TCN2, ABCC11, APC, KRABD5, SKIC3, UBTD1, RNF38, MYD88, ITM2C, PTPRM, SGK2, SRC,
BLOC1S6, COA3, ZNF599, FBXW9, TM9SF3, COA6, SCIN, ARPP19, USP22, SLC7A8, DHRS3, SPOPL, TSEN15, TAF9, NPFF, H2AX, DBNDD2, MRS2, RMI1, ADH4, MRPS7, ZNF773, HCFC1R1, COPS4, PRMT7,
IL32, ZNHIT1, HSPB9, SATB2, NDUFB8, ALDH3A2, CCND1, CFAP298, PAXX, BMP2K, ARPC4, PSMD11, GLYCTK, RFT1, ANKRD22, SPSB2, ANKHD1-EIF4EBP3, TYMS, UQCC5, BORCS7, NAMPT, ZNF41, ACP2, ZNF354B, IL23A,
RNASEH2A, SKP1, UBC, CHDH, ACAD10, PPP1R35, SLC9A5, B9D1, MON1B, ZNF614, ANKRD54, MTARC2, DYNLRB1, BCL7C, AP1G1, BOLA3, E2F7, EXOSC4, ATP6V0A1, BMPER, PLXNA2, ZBTB22, ROGDI, PTDSS1, GPHN,
PRODH2, POC1A, SNRNP200, ZSCAN26, ZNF510, RCSD1, FBXO31, SMIM20, COQ10A, ZCCHC9, GNS, PPP1R15A, PTP4A2, YIPF4, WDR82, PPARGC1A, ZNF384, SNX25, CPTP, TOMM20, GTF3C1, UTP11, DXO, DLX1, SLC38A10,
CHMP3, RCE1, OSTF1, NDUFAF1, C3orf86P, PPP1R12B, ABCC10, TUBG1, ZNF277, CHD7, CTRB1, TACC1, KNOP1, FUT8, MRPS27, SOAT2, DYRK4, NACC1, ZNF699, PRXL2B, STAT3, ZNF697, POLDIP2, SMC2, FYRD1,
CBLN3, CHD3, MXD1, AOX1, ALPL, ZNF579, PYROXD2, SNX5, CEP55, ENTPD8, LRRC46, CDKN3, MED29, AARSD1, ZBTB6, UROC1, MT2A, CKAP2, RHOJ, TMEM39B, MANF, NOCT, ZNF554, MALSU1, CATSPERD,
BET1, TYW1, SNX4, TLL2, FADD, CEP95, TMEM259, SNX8, APBB2, OAT, TPT1, SESN2, CENPU, ACTL6A, HEXB, DHRS13, CAMTA2, ZNF326, CDHR3, TNRC6C, MBL2, FOXH1, METTL6, SYCP2, ORC5,
CMTR2, CD99, CIMIP5, SELENOK, LMBRD1, SLC38A7, PLA2G4B, LRRC57, LPIN2, ERAP1, BTBD8, MED22, AKAP13, ERC1, ZFP64, MTIF3, ADCY9, CRIM1, LZTR1, TMTC3, SUMO1, SMAD5, KIF22, RAB30, PDZK1IP1,
GDF15, SSB, BABAM1, MYB, DEAF1, CDC123, RAD51, CLPB, PDLIM7, DALRD3, GNPDA1, LRRC59, COQ5, LARP4B, CCDC61, TOR1AIP1, CENATAC, ABCB9, OSGIN1, NPW, RPL21, TBC1D25, ATP7B, MAP4K4, TIGD4,
FHOD1, LSM10, CNBD2, PSMD12, PRR29, FAM131A, ZNF786, SMG6, SETDB2, H2BC21, PLEKHB2, LOXL4, CRK, SCO1, B3GNT2, TAB1, TBX6, SLC41A2, TXNDC12, SELENOF, MMP14, CAPS, KRR1, SDAD1, TBC1D24,
SRPRA, TRAPPC6B, ALG14, CLDN23, RERG, RUVBL1, PIH1D2, PSMG2, CHD1L, CEBPB, CHST15, TSLIG3B, AFG3L2, SLC25A14, TMEM165, GNB1, ACTN1, PKP4, CENPH, DHX40, DHX34, STAMBP, TRMT6, GPATCH2L, GRAMD1B,
ANKRD1, CNOT11, ABHD2, PPP2CB, MAP3K4, XIAP, CST3, SLC25A38, BRAP, IER3, ANP32E, RPL19, MTFR1L, RARS2, EIF2AK1, ZNF283, MRPL41, PSMB4, TMEM14A, SLC75A1, TBC1D17, BCKDHB, MRPS16, PSMC3IP, TNFRSF13C,
TMEM14B, GSTZ1, SNRPE, WDR44, XRN2, RGS14, SLC25A11, MIXL1, TAF1D, SPAG1, PIK3AP1, ZNF783, STIM1, H1-0, TNIK, R3HCC1, AIP, MIF, SRCAP, KRT86, USP39, CD3G, SMG8, PARK7, ARFGEF1,
LTBP3, CLK2, TNF, RPS13, PPEF1, SLC25A28, RFK, RRM2, CYB5R3, MGST3, BCL10, RETSAT, RBIS, ZSCAN2, TMX1, TBC1D16, PLXDC1, YKT6, ZSWIM4, TUBGCP5, DENND4B, HAMP, SLC10A3, DIO1, BSCL2,
RUVBL2, ATG3, EFNA1, SKIL, API5, ECD, ACER2, DELE1, PGBD2, BMPR1A, GASK1A, VEGFA, AK3, NTAQ1, NKAP, ZNF500, EPN1, PRKCZ, CSTF1, CALM1, NCEH1, CALCOCO2, CEP112, C11orf24, RCOR3,
CHMP4B, TAF3, DEDD, TMED8, ZNF284, MPHOSPH8, KLHDC1, ZNF544, TIMP2, SAE1, CCDC38, AK2, RCCD1, BLOC1S5-TXNDC5, GSTP1, B2M, TEF, ABCG5, FAM9B, CTU2, SS18L2, KCTD9, GLCCI1, ATP10A, FDX2,
RPL35A, PIGF, AVPI1, HIVEP1, APEX2, MBIP, COX6A1, SAPCD2, C6orf163, HCAR1, USP32, GLB1L, C14orf93, ETAA1, FLYWCH2, TPR, FAT1, GLOD5, LTAP1, MTMR9, DCTPP1, COASY, CMTM7, DHRS12, STAT5B,
SCNN1G, FAM120B, NQO2, MCPH1, DPP8, COPG1, DLST, KCTD5, SLC25A33, EIF3M, SCUBE1, TNS3, EIF1AD, CHCHD10, COMMD5, GPR107, TMC7, C19orf12, MYSM1, TNK1, SEMA3B, SPG21, MEAF6, UBE3D, ZNF669,
G2E3, DNMBP, HNRNPA2B1, CSK, YWHAB, MLKL, MRPL32, NHP2, RAD52, PAIP2, IRX2, IQGAP3, CDPF1, LRRC23, SAP30BP, TP53, CD74, PRPF4, CCN1, KAT2A, EEPD1, TYW3, NOM1, CARD9, MUL1,
CCDC174, FDX1, SMURF2, UBN1, UQCRB, MYO19, HAPSTR1, CISH, ANKRD13C-DT, CRIP1, IER5, SEMA6A, HNRNPA1, AKAP3, ZNF3, ATP6V1H, RNF19B, SUN5, CHCHD1, UTP15, RARA, PIKFYVE, AGPAT2, GOLGA4, CNTROB,
POU2AF1, CCNL1, TTC17, WDR11, ADAMTSL5, ZNF202, HACD1, JADE2, RCC1, PHPT1, KDM4D, SCCPDH, ZC2HC1A, DPY19L1, MYL6, DDX6, COPG2, MANBA, DDX39A, LONRF3, PTPN1, TMX4, STAM, ARHGAP12, RABGGTA,
SPAG16, SLC39A13, WRAP73, ATXN7L3, CCDC159, INO80C, CYP27A1, ANXA6, FMR1, UPK3BL1, PFKFB1, TEFM, VWA5A, RPS19BP1, TMEM179B, SCARF2, KAT7, GOLGA3, SMUG1, UBE2V2, SCAND3, GABRE, HEATR5A, TERT, TP53RK,
ZNF506, PGP, ATP5MG, UQCC6, DYNLT1, ARSK, ARMH4, VPS50, PYM1, DENND2B, ZNF225, SERPINA6, ABCB7, SCYL3, TGM2, CDK7, NMB, UNC93A, TUBE1, KRT10-AS1, BRCA2, HMGN4, OPA3, RAB3D, UGGT2,
PIGL, MCL1, TELO2, SUB1, PISD, CYB5D2, IDH3B, CPOX, UBAC2, TMEM123, UBE2J2, USP8, PLCXD2, CCDC107, C1orf210, HINT1, CYFIP1, UBE2F, NAALADL2, PER2, HOMEZ, TMPPE, PIAS3, RBP4, PTPN6,
RPS12, ALKBH8, UBA2, ISG20L2, LNPEP, COX5B, CARS2, RAN, OTUD7B, DYNLL1, GOLGA2, CRYAB, CPAP, STX5, JAK2, DHDDS, RSRC1, TENT4B, SYN2, PROS1, TBC1D10C, B4GALT1, NOL8, KLHDC4, CBFB,
IFT56, VAT1, STK35, PCDHGB2, LRRC8D, NEDD1, NDOR1, GPR35, ZNF888, LIPT1, SETX, GABPB1, DERPC, SH2D2A, AP5M1, MTHFD1, RPS10-NUDT3, MVB12A, ARHGAP22, POLR2J3, APLP2, PJA1, JUP, CEP57L1, LAMTOR1,
PPAT, SLK, SLC27A2, ZNF223, OSBPL11, ACAA1, HMGXB3, NUDCD3, C2orf69, BPIFB2, ITPKC, DNAJA2, NUDT1, DAB1, ARL11, OSBPL6, PTK2, PERP, FLI1, CYB5B, ADM, JPT1, PROSER1, HSPA1A, SLC2A3,
ALKBH5, SYNJ2, NDUFV3, ADAM15, OAZ3, CPPED1, TGIF2, MAIP1, STK36, DCTN6, VPS39, FEZ2, ZNF43, CHN2, SLCO2A1, TMEM255B, TMEM144, CRCP, TMEM187, ABHD13, TAB3, GPR21, CORO7, RPF2, ZNF778,
MACROH2A2, SDHAF1, PRELID1, NHLRC2, FAM229B, FDPS, LRRC37A3, HSD17B2, MAP3K11, ZER1, UCHL5, ZNF575, USO1, MED7, NXN, RBM19, FN1, SLC25A39, TFB2M, ABTB2, UNC79, MRPL48, GNAT2, MGP, EIF2S3,
H2AZ1, SOCS4, IPO11, CDK5, ECI1, NMNAT1, CDC50A, SERAC1, STYX, ITPRID1, DVL3, SCNN1A, CEP250, SPECC1L, SLC26A6, P2RY2, NUP42, SNAPC3, NME2, UQCC3, STYXL1, METRNL, DDX1, KLHL32, ZNF875,
EMC3, RBM45, ZBTB32, RAB3IP, SRGAP3, DYNC1LI1, METTL14, U2AF2, CDK5RAP3, SCRIB, A2M, ARF3, TMEM185B, MAF, DDOST, RAD1, SLAIN2, TRIAP1, WDR6, HIGD2B, CCT4, HADHB, ADTRP, NICN1, AGXT2,
TSC22D1, STRADB, FKBP14, PFN1, RNF216, ZAP70, SON, SNX3, TMEM268, NANOS3, ZDHHC4, DDIT3, SGF29, APOBEC3B, WDR90, SLC67A1, TAP2, CLINT1, CHST3, RAB43, LIN52, MRRF, SLC17A2, KCTD10, ANKRD37,
SMLR1, TOR2A, PABPC1, FBL, GPR83, TRMT1L, SUOX, RNF138, SORT1, HNF1A, GOLGA7, RPAP3, SLC16A5, BARHL1, LOC645967, CLDN4, IRS1, B3GAT1, TMEM201, NOXA1, AAAS, ZWILCH, RNF25, LNX1, ZBTB45,
BTBD7, C18orf32, WDR83OS, NUP107, NR1H3, SLU7, ISLR2, CISD2, ZFAND2B, SEC16B, ZBTB41, PLRG1, PTRH2, ANKRD12, CRKL, CNOT10, ZFP37, WDR86, CP, RNFT2, PRCD, GOLPH3, TMEM69, SMIM7, PA2G4,
CCT6A, KCTD15, HERPUD1, CYREN, EXOC3, KCTD7, TMEM184B, FREM2, AFG2A, BACH1, COA8, RAB10, DNASE1, CEP170B, POLR1E, ASTE1, PERCC1, ATP7A, NCAPG2, EXPH5, INCA1, EIF3K, TAF6L, MRPL12, PPCS,
FAM111A, DCTN3, GSTA4, LBHD1, TXNDC5, C5orf15, DIO2, ABCA3, SMCHD1, RUSF1, ATXN10, CCDC92, PHACTR4, LGALS9, MICALL2, TGFB2, C20orf96, SF1, NYAP1, EIF3J, COMMD1, MSL1, NUDT6, NUDT18, IP6K2,
SERPINI1, DSN1, THADA, SCMH1, CTSB, MAML1, PSMD3, SCAF8, NSUN4, CKS2, ARMC10, LUC7L, VPS51, PIK3C3, CACNA1F, C9orf40, INPP5A, TMEM97, KIF18A, YWHAE, KLHL5, NR3C1, EIF4G2, DCAF5, PWWP3A,
TRADD, ZNF816, MYO18A, TRIOBP, MRPL57, RABIF, AGBL5, AGK, ACOT2, NKAIN4, NOL12, ALKBH1, CENPL, SH3BGRL3, CELF3, INVS, MOAP1, BNIPL, ANP32B, H2BC5, CPVL, ATAT1, SOWAHC, KAT5, SGO1,
LRRC9, GEMIN7, KDELR1, BIRC5, PI4KA, MRPS31, VWDE, MRPL43, GRPEL2, GALM, NRP1, ANLN, PMPCA, C1orf56, SPTAN1, KLHL24, VTA1, NACA, TRAM1, AP1M1, LYPLA2, TBC1D15, ARIH2, GTF2H3, ALOX12B,
RING1, COX6B1, SLC35D2, TMEM256, CFAP99, FBXL17, C20orf204, RPS15, MAFK, FASTKD2, TMEM260, CCP110, POLR3C, CRYZ, PLA2G15, VASP, PURB, ZNF606, RECQL4, YIPF1, XRCC5, ELP6, ARHGEF12, DHX8, HAL,
SLC33A2, PRKAR1A, RBM3, ZZEF1, PPM1G, LRRC75B, IL17RD, TCP1, TNIP2, HS1BP3, NATD1, SSR2, GAR1, ACAD9, PTMA, GNPDA2, RINL, TMEM115, NDUFAF2, LLGL2, TMPRSS13, SCARB1, TCF12, ZNF561, IMMT,
FAM3D, NMRK1, METTL9, MSMO1, C1D, KDSR, EBNA1BP2, ANKUB1, FRS2, MEIS2, MORC3, GSTM4, SELENOS, SUCLG2, SASS6, ALG11, EFCAB11, SH2B2, SART3, TBL1XR1, PNPLA7, WDHD1, EXOC5, MFNG, ATP5MF,
BUB1B, RBM47, CCDC124, PIM1, ALG5, ATP5F1C, RARG, APOLD1, SHMT2, ZC3H12D, VPS72, ARRDC2, TMSB10, ZNF138, ZC3H7B, TRMT5, GEMIN5, NAA30, CCNH, PRDX1, DEPDC1B, PABPN1, DCDC2, IQSEC1, LAMTOR2,
BLVRA, MEGF9, CIT, DDX49, TXLNA, TSG101, ATP2C1, JARID2, PPP4R3A, CNOT7, TRIM4, VWA7, HPCAL1, TMA7, PSG4, LPIN1, MICB, N4BP2L2, NEU3, COX7A2, SCLT1, VPS18, RNF6, PSMA4, CFAP97,
BTF3L4, WDR75, RYK, NUCKS1, GP2, ZNF620, C19orf44, FEM1A, MRPS18A, FUT6, FOXJ1, LY6K, RWDD1, GHITM, TRABD, NSUN7, MAP4K2, SEC23B, UBE2I, OAF, MRI1, IQCN, GPX2, CC2D2B, ZNF600,
DCK, ANG, CDC34, TUBGCP4, BUD13, SNIP1, SLC34A3, IDNK, FBXO17, MAPKAPK5, BLNK, TRAF7, CYP1B1, EWSR1, PEMT, BTBD10, RPL41, L1CAM, SELENON, DTNA, HHEX, ANKFY1, MAZ, NDUFB1, SLC35E1,
USP9X, NHERF2, CDK18, RPP25, LSM2, HOXB7, MAP1LC3B, CYLD, AAR2, FEM1B, NEDD8-MDP1, FAIM, LRRIQ3, GOLGA1, ANKRD17, BARD1, NINL, IGF2BP2, ACACB, SLC25A16, C11orf98, S100A1, MAN1A2, HNRNPD, FAM182B,
GNB1L, ELF1, ARPC5, GAPVD1, WDFY3, FNDC8, SPAG4, C2orf68, CAMTA1, ZNF431, RPL34, CEP41, ITGB1BP1, ASB9, ARF1, SF3A2, PCSK1N, HMGB1, ENDOG, SLC9A8, RHCE, MORF4L1, STXBP4, TRMU, FANCM,
LEKR1, DBI, SCNM1, ZNF70, DNAH14, ZNF45, LRP10, PPP2R5A, RDX, DDX28, ZNF254, MADD, PRSS27, MRPS26, SLC4A1AP, NEK9, SPRTN, SNAI1, MNMIP1, LYNX1, RANGAP1, HOMER1, PARP4, SARS1, DDHD1,
SRP68, CCDC126

Transcription factor: ETV4 (ETS variant transcription factor 4)
